Conus pulicarius: curated Gene Ontology annotations
Source: UniProt-GOA
Evidence codes: IDA direct assay; ISS sequence or structural similarity

extracellular region (cellular component, GO:0005576)
- C6ZJQ2 (Alpha-conotoxin Pu14.1): located in, ISS; located in, ISS PMID:20691232

venom-mediated perturbation of signal transduction (biological process, GO:0044509)
- C6ZJQ2: involved in, IDA PMID:20691232

acetylcholine receptor inhibitor activity (molecular function, GO:0030550)
- C6ZJQ2: enables, IDA PMID:20691232

toxin activity (molecular function, GO:0090729)
- C6ZJQ2: enables, IDA PMID:20691232
